Organism: Mus musculus
Source: Mouse Genome Informatics, Mammalian Phenotype annotations of single-gene genotypes

Genes whose perturbation gives this phenotype (33):
- Abcb4 (ATP-binding cassette, sub-family B member 4): Abcb4<tm1Bor>/Abcb4<tm1Bor> PMID:7977654
- Adcy9 (adenylate cyclase 9): Adcy9<tm1b(EUCOMM)Wtsi>/Adcy9<tm1b(EUCOMM)Wtsi>
- Adm (adrenomedullin): Adm<tm1Hku>/Adm<tm1Hku> PMID:11602502
- Ccr2 (C-C motif chemokine receptor 2): Ccr2<tm1Ifc>/Ccr2<tm1Ifc> PMID:10751350
- Ctnnb1 (catenin beta 1): Ctnnb1<tm1(Nfkbia)Rsu>/Ctnnb1<+> PMID:11585809
- Cxcl12 (C-X-C motif chemokine ligand 12): Cxcl12<tm3.1(HBEGF/EGFP)Tng>/Cxcl12<+> PMID:20850355
- Faim (Fas apoptotic inhibitory molecule): Faim<tm1Kplm>/Faim<tm1Kplm> PMID:19300454
- Fes (Fes proto-oncogene, tyrosine kinase): Fes<tm2Mcs>/Fes<+> PMID:11977979
- Fga (fibrinogen alpha chain): Fga<tm1Jld>/Fga<tm1Jld> PMID:7649481
- Fkbp1a (FK506 binding protein 1a): Fkbp1a<tm1Zuk>/Fkbp1a<tm1Zuk> PMID:9461216
- Gys1 (glycogen synthase 1, muscle): Gys1<Gt(OST33395)Lex>/Gys1<Gt(OST33395)Lex> PMID:15282316
- Ifnar1 (interferon (alpha and beta) receptor 1): Ifnar1<tm1Agt>/Ifnar1<tm1Agt> PMID:16985170
- Ikbkb (inhibitor of kappaB kinase beta): Ikbkb<tm1Ver>/Ikbkb<tm1Ver> PMID:10195897
- Ikbkg (inhibitor of kappaB kinase gamma): Ikbkg<tm1Mak>/Y PMID:10766741
- Krt18 (keratin 18): Krt18<tm1Tmm>/Krt18<tm1Tmm> PMID:27689336
- Krt8 (keratin 8): Krt8<tm1Rgo>/Krt8<tm1Rgo> PMID:14576356
- Lif (leukemia inhibitory factor): Lif<tm1Stw>/Lif<tm1Stw> PMID:15702085
- Lmf1 (lipase maturation factor 1): Lmf1<cld>/Lmf1<cld> PMID:6857276
- Map2k4 (mitogen-activated protein kinase kinase 4): Map2k4<tm1Lizon>/Map2k4<tm1Lizon> PMID:9618507
- Mrtfb (myocardin related transcription factor B): Mrtfb<Gt(RRJ478)Byg>/Mrtfb<Gt(RRJ478)Byg> PMID:17183527; Mrtfb<tm1.1Msp>/Mrtfb<tm1.1Msp> PMID:22899851
- Myh10 (myosin, heavy polypeptide 10, non-muscle): Myh10<tm3.1Rsad>/Myh10<tm3.1Rsad> PMID:24825879
- Nf1 (neurofibromin 1): Nf1<tm1Fcr>/Nf1<tm1Fcr> PMID:7926784
- Pilra (paired immunoglobin-like type 2 receptor alpha): Pilra<tm1Osb>/Pilra<tm1Osb> PMID:23142774
- Prdx6 (peroxiredoxin 6): Prdx6<tm1Pgn>/Prdx6<tm1Pgn> PMID:12732627
- Ptk2 (PTK2 protein tyrosine kinase 2): Ptk2<tm1Heen>/Ptk2<tm1Heen> PMID:19776009
- Ramp2 (receptor (calcitonin) activity modifying protein 2): Ramp2<tm1.1Tash>/Ramp2<tm1.1Tash> PMID:18097473
- Rb1cc1 (RB1-inducible coiled-coil 1): Rb1cc1<tm1.2Guan>/Rb1cc1<tm1.2Guan> PMID:17015619
- Rpgrip1l (Rpgrip1-like): Rpgrip1l<tm1a(EUCOMM)Wtsi>/Rpgrip1l<tm1a(EUCOMM)Wtsi>
- Tab2 (TGF-beta activated kinase 1/MAP3K7 binding protein 2): Tab2<tm1Aki>/Tab2<tm1Aki> PMID:12556483
- Tbk1 (TANK-binding kinase 1): Tbk1<tm1Yeh>/Tbk1<tm1Yeh> PMID:10990461
- Tdg (thymine DNA glycosylase): Tdg<tm1.1Abc>/Tdg<tm1.1Abc> PMID:21722948
- Tll1 (tolloid-like): Tll1<tm1Dgr>/Tll1<tm1Dgr> PMID:10331975
- Tnnt3 (troponin T3, skeletal, fast): Tnnt3<tm2a(KOMP)Wtsi>/Tnnt3<tm2a(KOMP)Wtsi> PMID:23775847

Phenotype: liver hemorrhage
bleeding within the liver
Identifier: MP:0003888
Synonyms: hepatic haemorrhage; hepatic hemorrhage; liver haemorrhage
Parent terms: is a abnormal liver physiology; is a internal hemorrhage
